monoamine transmembrane transporter activity
Homo sapiens, miEAA, miRPathDB GO Molecular function mature

microRNAs (1):
- hsa-miR-491-5p
